# B.arpa

Organism: Caenorhabditis elegans
Source: Alliance of Genome Resources curated wild-type expression

post-embryonic cell of pedigree B.arpa

Genes expressed here (1):
- lin-29 (C2H2-type domain-containing protein;Zinc finger transcription factor lin-29): (Nematoda Life Stage, immunohistochemistry) PMID:9986728

Identifier: WBbt:0007069
Parent terms: is a post-embryonic cell
